Organism: Rattus norvegicus
Source: Rat Genome Database disease ontology annotations
Evidence codes: ISO sequence orthology

Genes annotated directly (1):
- Pik3ca (phosphatidylinositol-4,5-bisphosphate 3-kinase, catalytic subunit alpha): ISO from OMIM; ISO from ClinVar PMID:15016963

Disease: CLAPO Syndrome
Identifier: DOID:9006394
Synonyms: capillary malformation of the lower lip, lymphatic malformation of face and neck, asymmetry of face and limbs, and partial/generalized overgrowth; Clapo; Lopez-Gutierrez syndrome
Parent terms: is a arteriovenous malformation; is a syndrome; is a lymphatic system disease
